Senior-Loken syndrome 4
Danio rerio, Alliance of Genome Resources disease annotations

A Senior-Loken syndrome characterized by the association of the cystic renal disorder nephronophthisis with early-onset retinitis pigmentosa and that has material basis in homozygous mutation in the NPHP4 gene on chromosome 1p36.

Identifier: DOID:0061278
Synonyms: SLSN4
Parent terms: is a Senior-Loken syndrome; is a retinitis pigmentosa
Evidence codes: IEA electronic annotation

Associated genes (1):
- nphp4 (nephronophthisis 4): implicated via orthology, IEA based on NPHP4 (Hsa)
